GO term: borate efflux transmembrane transporter activity
Species: Canis lupus familiaris
Database: Gene Ontology annotations
Description: Enables the transfer of borate from the inside of the cell to the outside of the cell across a membrane.
Identifier: GO:0080139
Parent terms: is a efflux transmembrane transporter activity
Aspect: molecular function
Evidence codes: IEA electronic annotation

Genes annotated directly (1):
- SLC4A11 (solute carrier family 4 member 11): enables, IEA
